# Lymphangioleiomyomatosis

Organism: Homo sapiens
Source: Enrichr library Jensen DISEASES
Set type: genes associated with a disease
Resource: http://diseases.jensenlab.org/

Genes (15):
- ART5 (ADP-ribosyltransferase 5)
- ESR1 (estrogen receptor 1)
- FAM161B (FAM161 centrosomal protein B)
- GLE1 (GLE1 RNA export mediator)
- MTOR (mechanistic target of rapamycin kinase)
- PGR (progesterone receptor)
- PMEL (premelanosome protein)
- RHEB (Ras homolog, mTORC1 binding)
- RHEBL1 (RHEB like 1)
- RPS6KB1 (ribosomal protein S6 kinase B1)
- SLAMF1 (signaling lymphocytic activation molecule family member 1)
- TFE3 (transcription factor binding to IGHM enhancer 3)
- TSC1 (TSC complex subunit 1)
- TSC2 (TSC complex subunit 2)
- VEGFD (vascular endothelial growth factor D)
